Organism: Homo sapiens
Source: Harmonizome dataset COMPARTMENTS Text-mining Protein Localization Evidence Scores
Set type: cellular component
Association: protein-cellular component associations from automated text-mining of biomedical literature
Measurement: association by text-mining

Genes (15):
MPRIP PPP1R12A PPP1R12B PPP1R12C HDAC7 MYL12A OPTN PPP1CB PKD1P6 CYTH1 MYLK RAB8A PKD1 PLK1 HDAC9

Gene set: myosin phosphatase complex
An enzyme complex that catalyzes the removal of the phosphate group from phosphomyosin. (Gene Ontology, GO_0017023)
